Set: hematopoietic system
Species: Homo sapiens
Database: Harmonizome dataset TISSUES Experimental Tissue Protein Expression Evidence Scores
Description: The tissues concerned in production of the blood, including the bone marrow, liver, lymph nodes, spleen, and thymus. (BRENDA Tissue and Enzyme Source Ontology, BTO_0000570)
Set type: tissue
Association: protein-tissue associations by integrating evidence from experimental studies
Measurement: association by data aggregation

Genes (1641):
CIBAR1 DDI1 GTF2H4 NRIP1 FLNA ATOSA SPTBN4 TRGC2 SPTB VCL NCF1 CELF6 COQ10A ENPP1 KCNG3 AHNAK2 ENO1 GHITM SAFB XRCC6 FTL SERPINB2 HLA-B HLA-A SPTA1
LGMN TUBA1B EEF1A1 RFPL4A CALCOCO1 HSPD1 CTSB CTSS RPL7A VWF DEFA1 ITGB2 HLA-DQA1 FOS RPS27 RPS20 TMBIM6 TMSB4X PGK1 HNRNPK H4C3 EEF1G RPL9 RPL4 RPL3
RPL7 BPI HSPA1B HSPA1A CXCR2 CXCR1 VNN2 RACK1 FTH1 PSMD8 TUBB B2M TXNIP H3-3B ATP5F1A KRT5 SPTBN2 H2AZ1 PRPF8 WDFY3 DDX5 HLA-C ACTB MMP9 WARS1
UBB UBC DAZAP2 AQP1 APOL3 APOL1 LCP1 PKM NONO BNIP3L GRAP2 TKT GPNMB HMGB1 EIF3L DEPP1 GDAP1L1 PLS3 PRDX2 FCGR3B IGHA1 RPL37 MYL6 GRN HLA-DPA1
CAP1 MPO C1S HBB RPS3A CD69 CD74 GAPDH KIF20B RPL38 ATF4 GPI RPL23A CA2 CXCL8 SDCBP CA1 CORO1A LITAF LBH PGAM1 CNN2 RPL13A TCL1A RPLP0
NHERF4 P4HA1 NCF2 CD1B CD1A FUCA1 ACTG1 ADGRE5 NPM1 RPL41 MED24 ALB LDHA ARHGDIB HBA2 FPR2 LIPA NAMPT GNAI2 RPS10 RPS18 PTPRC VIM CD79A HSP90AB1
RPL15 RPL10 SAT1 SPARCL1 PABPC1 SMC3 LTF SELL HSP90AA1 HSPA8 RPS4X SLC25A5 RPS6 RPS3 RPS2 RPSA SLC2A3 TPT1 SATB1 APLP2 RPL10A BGN VMP1 CALM2 LMBR1L
EVI2B MCL1 DENND2D PPT1 CDC42EP4 XRCC5 SPATA17 MMS19 SERF2 KLHL17 SH2D1A BCL2L12 YBX1 YBX3 NCOA4 EEPD1 UBA52 HNRNPA1 TPI1 CTSC TAGAP GLUL LYZ NACA SIGLEC14
CCL4L2 YWHAQ RPSA2 PPIA FGR FGA FGB YY1AP1 AARS1 FDFT1 SNORD1C WBP2 RPL37A CHI3L1 MYADM DNTT SOD2 ISLR ANP32B HCLS1 VARS2 RPS29 DIAPH1 POU2AF1 HNRNPU
HNRNPC HNRNPF SLC11A1 NAXD EWSR1 RPL8 RPL6 RPL5 TROAP IGHG1 MCAM PRKD2 VPS52 DNAJC11 DKC1 ESYT1 MTHFD2 SYNE1 HDAC7 PI4KAP2 PSAP IGFBP3 HBE1 CLIC1 SRRM2
ARHGAP25 H3-3A CCL21 RAP1B REC8 MACROH2A1 UBE2D3 MBOAT7 ALAS2 HP CAV1 ATP5F1B NHERF1 FUS FCN1 PEDS1 HCAR2 ATP5IF1 ZNF672 GNPAT MYL12A NAP1L1 AMFR PSPC1 CSF3R
WDFY4 SKP1 ERP29 HLA-E BOD1 VCAM1 ASAH1 TFDP2 EIF3C EIF3D CD83 ADA2 FES PTPN1 PTPN6 BTF3 CCNC TGM2 PADI4 ANXA2 PFN1 PPP6R1 RAB7A SPIN4 SMTN
EEF1B2 APOA1 PRDX3 MMRN1 PSD4 FCGR3A SMARCB1 TSC2 RHOA TRAF2 TRAF7 GRM5 PITRM1 TOMM20 RPL31 P4HB NBEAL1 TPP1 YME1L1 LGALS8 CORO7 REPIN1 DBNL HSP90B1 GNAS
H2BC21 HBD ACTR3 S100A9 S100A8 EIF1 NISCH SREBF1 SHISA5 ARPP21 ZNF616 SLC3A2 EIF4G2 ANKZF1 RPL34 RPL35 RPL32 RPL30 TSC22D3 MYD88 RBMX FBLN5 CCT3 CCT7 CCT5
IMP4 HMGA1 EIF5B MSN LILRB5 NOL7 CDC42 RPLP2 RPLP1 APOA2 MT-ATP8 MARCHF5 CCL4 RIPOR2 LUC7L3 AIF1L GSTM3 MCM7 MCM2 EPC1 CCDC69 WDTC1 BLK AKT2 CD164
ADA MOV10 CD19 IKBKE CLU ZNF207 QARS TRO IMPDH2 TERF2IP KEAP1 SEPTIN7 BTN3A2 RBM12 SELPLG LILRA6 LDHB CFL1 SERPINH1 NDRG2 SRSF3 SRSF2 NUCLEOLIN ATM ARHGDIA
SHC1 SPDYE3 CLTC CPNE5 SNRPB ARFGAP1 ATP6AP1 PPP2R5D RPS13 RPS11 RPS17 RPS15 RPS14 RPS19 IFIT3 EIF4A1 EIF4A2 C5orf52 SNX29 TNFRSF1A IDH3A SMARCA5 FCGR2A ARHGAP9 CD79B
SLF2 POLR2E WASHC1 SGK1 PRSS16 MIR1244-1 RPL14 RPL17 RPL11 RPL18 RPL19 TOP3A ADGRG1 SMCHD1 PGD RANBP6 HNRNPA2B1 PCBP2 C1QL3 STK25 CLSTN1 CCR7 CTNNBL1 ZYX ARPC2
ARPC5 DDX17 HSBP1 PIM2 ZNF689 LTB POU2F1 DDX3Y CCND3 TAF15 NDUFV1 ADORA2A CSK HSPA9 SLC25A6 RPS7 RPS9 RPS8 RPL28 RPL27 RPL21 SRGN STX17 STMN1 STMN3
ELOVL4 DUSP6 PEA15 MYH9 HBG2 TKFC RAG2 RAG1 EIF4B ALDOA SLC8B1 CAVIN1 FBL ITGA1 ITGA4 ITGA5 ITGAM CALM3 CALM1 DLGAP4 PTPN18 RPL36AL CHMP7 CHMP5 ENTPD6
TAGLN PDK4 ATP5F1C NPC2 FCER1G BTG1 GGA1 PSMB8 PSMB6 PSMB4 PSMB2 PSMB1 VPS13A TAP1 SELENOF PHAX RPL12 FUBP1 ANKFY1 CNGB1 PLA2G6 PLA2G7 FKBP1C FKBP1A RPL17P9
MAP1S RPL18A EPB41L2 ACSS2 ILF2 LOC283788 G3BP1 PCSK7 PLTP CDC37 CCNA2 LAMB1 MPHOSPH8 MGP RSRC2 HLA-DMB ABI1 TIMP1 NUCKS1 BACC1 CYFIP2 SERPINB1 SERPINB6 ELP2 KLHDC4
SLC7A6 DAGLB HLA-F ZNF410 GLIPR2 ACTN1 ACTN4 EZR GDI2 TRMT112 SLA SNRPD2 ADIPOR2 TPD52L2 SLC25A39 SLC25A38 TUBA1C TUBA1A POMT1 AIF1 STOM NPLOC4 RTF2 MNDA CALR
CALU SPRR3 CYTH1 CYTH4 ARCN1 TLE5 INTS11 CD247 LYPD3 RGS1 RGS2 CD27 IFI30 HMBS TRBC1 TRBC2 PLCD1 H1-3 BLOC1S6 BLOC1S1 STIP1 IDI1 UBXN11 TYMS TYMP
CTSH CTSL CTSA CTSD CTSE CTSZ UBA1 LYN ACOT13 MYO15B PLAC8 NR6A1 SYNGR2 SUPT5H TSPYL2 NTN4 NUDC DEFA3 CNBP CCL4L1 GDPD2 BASP1 YWHAH YWHAB YWHAG
YWHAE ROCK1 ROCK2 PPIG PPIF PPIB LLPH CFDP1 RBM25 RRM2 RRM1 SRSF11 DCTN1 DCTN5 RPS4Y1 IGSF6 ITGB1 RAN FGG HNRNPR C1QBP HNRNPL RAD54L ABCB8 GOLGB1
GADD45B HERC2 STIM1 DAAM1 HK1 XBP1 PEF1 FOXM1 TUG1 UBTF CDCA8 RSF1 SSB ZNF33A DYNLL1 GLO1 KIF16B MORF4 RTRAF NFKB2 DNPEP NSA2 DENND1C ZCCHC17 PHF3
THBD CAPZA2 CAPZA1 CPVL SRRT HMCES SEC14L1 IL1B EFHD2 AEBP1 VPS26C LTA4H MS4A7 MS4A1 ZNF146 DSC2 SOD1 CCL19 STAT5A SERPINA3 FOXRED1 ANP32CP ANP32A HCK CCDC181
NEDD8 COX6C BUB1 APBB1IP LIMCH1 RPS26 RPS24 RPS25 RPS23 RPS21 RPS28 TMBIM1 UBE2G2 APBB3 WDR1 COX6A1 SNX32 ATP6V1E1 SSR2 SSR4 APOC1 CDH11 CREG1 OS9 ARG1
TMED9 HNRNPM HNRNPD CD52 CD53 CD55 SRP54 CD5L GTF3C1 CD99L2 GART MTIF3 SH3BGRL SERINC1 ABTB1 ST6GAL1 DCAF6 DNMT1 OAZ2 OAZ1 URI1 EEF1D LUC7L ZSCAN18 ZSCAN12
WDR44 WDR48 JAK1 IL21R ITM2B KLF6 KLF2 KLF1 TWNK NOP14 LCN2 EDF1 NOP53 DHX15 GET4 ICAM3 CXCR4 RB1 MAT2A AQP9 FHL1 TP53BP1 S100A11 S100A10 S100A12
GRK6 GRK5 TCTN3 SERPINB11 IRAG2 SYNE3 UBL5 MYBBP1A DRC8 PRKCSH SIT1 PLCG2 MT2A DKK3 RABGGTA PLBD1 HDAC2 POLD4 CSTA CEBPB MAP3K11 TM7SF3 RSL1D1 UBE2L3 ZC3H13
ZC3H18 NOP2 SWAP70 PNP PNN RFX5 APP YDJC IGFBP7 IGFBP5 APLNR NSUN5 BRD7 BRD2 CSF2RB SUPT20H CFAP36 AKIRIN2 OGFRL1 ARHGAP22 C14orf93 IL4R PRKACB SCAF11 GNA15
GNA13 H3-5 MAU2 CSNK1A1 FDCSP LMNA STAT6 PDCL3 CCM2 KRT4 TMCC2 SPTBN1 SAMHD1 CHMP2A H2AZ2 GRK2 NMD3 DUSP22 APOE ALAS1 CCDC3 ACADVL CLEC7A LMNB1 MRPS22
JMJD4 DEK MANEA ATP5PF ATP5ME ATP5PD ATP5PO ME2 ATP5F1E NHERF2 SLC40A1 CASS4 KRT17 KRT13 TMEM259 ACAA2 CMTM2 CMTM6 GNG5 SMARCE1 LY75 CLK1 MTO1 SPATA33 MTOR
ELN SNHG12 CYBB CYBA ARHGAP45 PRP4K SLTM KPNA2 TAF7 HMOX1 ALG9 PDCD4 KARS1 PDCD11 ACLY ACTR10 PRPF3 PRPF6 CREM PDGFRA TMSB10 TRIM28 TRIM29 TRIM22 MYL12B
TMPO CANX GTF3A LPXN PTGDS TBC1D2B TBCA IFI16 SEC11C C5AR1 USP22 ARHGEF6 MAEA AHCY TIMP3 NRBP1 SCPEP1 CMPK1 RAD21 ARMH4 ATP5MF SF1 PAFAH1B2 ETS2 ETS1
MGAT1 SHMT2 FSTL1 AKR1A1 CARD11 NBR1 CASC3 IGSF11 MRFAP1L1 TNFRSF10C LCP2 RHAG OGA H3-4 ATP6V0C LAMP1 CD81 CD82 ZBED5 HARS2 LAT2 PTBP1 PIK3R1 TICAM2 REEP5
ARL6IP4 ARL6IP1 SEC31B SPTLC1 ABCD3 PRKAR1A BIN2 HLA-DMA SYTL4 IL10RA MFN2 UQCRH UQCRB ATP6V0D1 PTPN2 PTPN7 ARRB2 UBR4 CCNI GSTP1 GRWD1 CAPZB TOMM6 TOMM7 HMGB2
EIF3H EIF3I EIF3K EIF3M EIF3A EIF3B EIF3E NOL12 RALA DIDO1 TBXAS1 ANXA1 ANXA5 ANXA6 M6PR PYGB PYGL PGM1 RPL35A STAG3L1 BCAP31 VPS39 SLC38A10 TARDBP TRAF3IP3
AHSP AHSG IL32 IL33 DDX56 EGLN2 GNB1 GNB2 CALD1 SYMPK FLNB HNRNPH1 HNRNPH3 HNRNPH2 HNRNPUL2 TCF12 POLH DDAH2 GALNT9 SELENBP1 SNX17 MAP4K1 GPD2 NRGN MSRB1
NELFA CLEC2D XPO1 SPARC CIRBP DBI CCDC90B TCF3 TET2 RUSF1 PRDX1 CD38 CD36 CD37 CD3D CD3E GALT CD22 PIEZO2 FXYD5 RHOG SMC4 ESD METTL17 HSPE1
EIF2S3 EIF2S2 SHKBP1 PODN SET SUGP1 MS4A6A MAP3K3 LXN WAC RBFOX2 TLN1 C1orf35 LCK RNASEK RNASE1 RNASE2 RNASE9 CCDC80 NUMA1 IDH3B DGKA CNDP2 FLOT2 EXOC7
ANK1 COTL1 CENPM NET1 DHX38 BOLA2 ANKRD49 RBM33 RBM39 UGGT2 UGGT1 CFAP57 GABARAP MANF NBEAL2 ZC4H2 THEMIS INTS9 MPP1 MYLK EFS CLEC16A SCAP ATP5MC2 GMPR2
IKZF3 TCEAL3 TCEAL4 SPN ATP1A1 CREB1 TMC6 TMC1 CFLAR RAC2 RAC1 VCP DNAJA2 DNAJA1 UTRN MYO1G MYO1F MYO1E MYO1D LGALS9 LGALS3 JCHAIN TAX1BP1 PTGS2 CHD4
CHD9 PRDM15 MPI CYRIA ZFP36L1 IL6ST PPP1R7 LIMD2 IL2RG CMTR1 SLC37A4 DAAM2 HLA-DRB1 HLA-DRB5 PTK7 ATG16L2 DDX21 UBE2O C1R ACTR2 WNT8B GPATCH3 TMEM123 PELP1 S100A4
S100A6 TCFL5 SINHCAF ZNF692 RUVBL2 ZNF343 KIF2C KIF23 KIF22 INSIG1 GTPBP3 NAMPTP1 PLK2 DPPA2 NDUFV2 TRIM44 PFDN5 TAF1B HMGN2 HMGN1 MX2 PLP2 DNAJB11 MDM2 CR2
CD63 CD68 EHBP1L1 C1QB G6PD POLR3GL PARP14 EVL WSB1 SPP1 SPNS1 RAB2A RAB20 ARRDC2 TRAF3IP2 TPM4 TPM3 TGFBR2 KAT7 PNRC1 PNRC2 GBA1 TMEM71 GMFG EIF4G1
TACC2 ZNF559 RPL39 RPL36 PPWD1 STK4 NKG7 BSG SARS1 CYP1B1 RGL2 ZNF791 PPP1R8 CXCL9 NDUFA7 NDUFA1 NDUFA8 EIF6 ANKRD10 H2BC5 H2BC10 TNFAIP3 ARHGEF18 MITD1 REL
SCAF8 RBM6 RBM5 RBM4 RBM3 CAD HEXA ALYREF TGFB1 VAMP8 NR2C1 GIMAP4 GIMAP7 MYOM2 YWHAZ NPRL2 MFAP1 GYPC SNAP23 CCT8 TNIP1 LBR SNX3 SNX2 SNX6
SNX5 RPL27A KHSRP ADH1B MLEC EML2 EML3 HLA-DPB1 SH3BGRL3 RPP38 MACF1 HEXIM1 STAU1 PNISR LILRB2 KSR1 PRL EPHX2 KTN1 ARHGAP30 LYVE1 SLC15A5 HIF1A ABCF3 ABCF2
PRKAB1 RCSD1 RNF41 HBA1 NUP210L CCN2 HADHA LRRC57 OSBPL9 OSBPL5 SS18 PSMC1 PSMC2 PSMC5 CCL5 LUC7L2 NME1 EPB42 MATR3 PTAFR THRAP3 MCM5 MCM4 SQSTM1 PDZD9
WTAP PACS1 IFI44L LASP1 SCARB2 DYNC1H1 MDH2 MDH1 SRP14 NCF4 UNC13D DPEP1 TM4SF1 SLC25A3 KPNB1 RTN3 PLXDC1 RAMAC FILIP1L RAB13 RAB1A PCLAF URM1 SON EHD1
ISG20 PDIA4 PDIA3 PDIA2 CD163 TSG101 ZEB2 FGL2 FIP1L1 TRIM14 DDX42 DPAGT1 TXNDC5 PRMT7 TMEM176B PPBP GCDH VEZT PLIN2 SMAP2 CD1C CELF2 IKBKB GNL1 CHAMP1
COQ8A SNORA29 IDH2 IDH1 RPS15A IFITM3 IFITM1 MPEG1 ROBO4 SQOR SERP1 ARHGEF1 CDH3 JTB SUPT6H RACGAP1 FGD3 POLA2 FMNL1 NEXN MAPRE1 RNF213 MED29 SEPTIN9 SEPTIN6
SEPTIN2 YARS1 YES1 SARAF ST13 PLEK FNBP1 TNFRSF13B TNFRSF13C WIPI2 ATP6V1F RBM17 MVD NFE2L1 BCAR1 CD99 CD96 C6orf62 TGOLN2 CD4 CD5 CD6 BAZ1B ENPP2 PTMS
BTN3A1 TRAP1 ELF1 ELF3 RNF10 CAMK4 LAPTM5 COL4A2 COX4I1 ATP6V0E1 UQCRC2 GJA1 EIF2B5 TMEM14C TMEM14B ZMAT2 PSMA6 CPPED1 MBNL1 SRSF5 SRSF4 SRSF7 SRSF6 SRSF1 CLNS1A
PLVAP TMA7 TALDO1 AKAP1 PHRF1 DNAJC9 DNAJC7 ATP5MG UCP2 ZNF91 VPS45 RPL36A PPP1R15B NDUFS5 MICAL1 CLTA CYBC1 HINT1 EEF2 IFITM2 U2AF1 FAM170A OR4N4 RBBP7 TENT4A
COX7C UBAP1 GNAI3 RPS12 RPS16 GGT5 LTBP4 MBD4 RAB11A MRFAP1 IRF7 IRF9 IRF8 SNX20 ZBTB17 DDX19A RDX PARK7 AP2M1 CSDE1 ARF1 ARF4 CDC37L1 CD48 CD44
CD46 ARGLU1 SMARCA2 FYB1 FYN ARHGAP4 ANXA11 CYB561A3 APMAP TMSB4XP8 PTP4A2 POLR2A POLR2B ANKHD1 RPS26P6 SUMO2 TOR3A CXCL12 ACP1 ACP2 HLA-DRA STXBP2 ENY2 CDK9 MUL1
ZNF574 RPL13 RABEP2 RABEP1 NSF NUP205 PLEKHA7 PPP2R1A DYM MIF ADAR SF3A1 SH3TC1 RANBP1 RANBP3 SLAMF7 SLAMF1 MC1R SLC9A4 C12orf57 EARS2 A2M CFAP45 FAU PCBP1
TRIR C19orf48P RNF26 LSP1 TOM1 CNOT1 SLC12A1 STK24 TUBB2A GABARAPL2 PSME1 TAGLN2 S100P GSN XRN2 PABPC3 SORL1 POLD1 GSTK1 SERBP1 SAA1 ELOB WIPF1 MON1B PPM1G
PPM1B C2 C7 CS NFKBIA PPP1CB PPP1CC PPP1CA SRP9 PPP1R16B NUCB1 ARPC3 LAP3 CDC50A ARHGAP15 STARD7 IL7R ZNF121 ARFIP2 TRIP12 COPA RESF1 RAI14 SFPQ PALLD
TNPO1 HCFC1 AP5M1 MYO18A CCDC88C RPL7L1 IQGAP1 SIVA1 KIFAP3 CST3 LAMTOR1 STRN4 CBS PICALM PARVG PRPF38B RPS27A F5 CCN1 ABR C1QC C1QA CD72 ST6GALNAC6 AATF
CCHCR1 ABHD14B BST2 SERPING1 SERPINA1 THBS1 DSTN FCMR DOK3 HSPA5 HSPA4 HNRNPDL TTK RPN1 GCA TNFSF8 SEPHS2 DLST VASP PAPOLA KIF5B IFNGR1 RPS5 VDAC1 RPL29
RPL24 RPL26 RPL23 RPL22 ATG3 ACSL1 TPP2 HIP1R GTF2I DHFR CCNL1 SLC2A1 OR6F1 SF3B1 SF3B2 FMOD
